# Signaling by ERBB2

Organism: Homo sapiens
Source: Harmonizome dataset Reactome Pathways 2014
Set type: pathway

Genes (163):
ADCY1, ADCY2, ADCY3, ADCY4, ADCY5, ADCY6, ADCY7, ADCY8, ADCY9, AGO1, AGO2, AGO3, AGO4, AKT1, AKT1S1, AKT2, AKT3, BAD, BTC, CALM1, CAMK4, CASP9, CD19, CD28, CD80,
CD86, CDC37, CDK1, CDKN1A, CDKN1B, CHUK, CREB1, CUL5, EGF, EGFR, ERBB2, ERBB3, ERBB4, ERBIN, EREG, FGF1, FGF10, FGF16, FGF17, FGF18, FGF19, FGF2, FGF20, FGF22, FGF23,
FGF3, FGF4, FGF5, FGF6, FGF7, FGF8, FGF9, FGFR1, FGFR2, FGFR3, FGFR4, FOXO1, FOXO3, FOXO4, FRS2, FYN, GAB1, GRB2, GRB7, GRK2, GSK3A, GSK3B, HBEGF, HRAS, HSP90AA1,
IL6, IL6R, IL6ST, IRS1, IRS2, ITPR1, ITPR2, ITPR3, JAK1, JAK2, KIT, KITLG, KL, KLB, KRAS, LCK, MAP2K1, MAP2K2, MAPK1, MAPK3, MAPKAP1, MATK, MDM2, MIR26A1, MIR26A2,
MLST8, MOV10, MTOR, NR4A1, NRAS, NRG1, NRG2, NRG3, NRG4, PDE1A, PDE1B, PDE1C, PDGFA, PDGFB, PDGFRA, PDGFRB, PDPK1, PHLPP1, PHLPP2, PIK3CA, PIK3CB, PIK3CD, PIK3R1, PIK3R2, PIK3R3,
PLCG1, PRKACA, PRKACB, PRKACG, PRKAR1A, PRKAR1B, PRKAR2A, PRKAR2B, PRKCA, PRKCD, PRKCE, PRKCG, PTEN, PTPN11, RAF1, RICTOR, RNF41, RPS27A, RPS6KB2, SHC1, SOS1, SRC, STUB1, THEM4, TNRC6A,
TNRC6B, TNRC6C, TRAT1, TRIB3, TSC2, TYK2, UBA52, UBB, UBC, USP8, VAV1, YES1, YWHAB

Link: http://www.reactome.org/PathwayBrowser/#/R-HSA-1227986
